Organism: Arabidopsis thaliana
Source: Gene Ontology annotations
Aspect: biological process
Evidence codes: IBA biological aspect of ancestor; IDA direct assay; IMP mutant phenotype

Genes annotated directly (3):
- HSA32 (Aldolase-type TIM barrel family protein): acts upstream of or within, IMP PMID:23439916
- RGF1 (root meristem growth factor 1): involved in, IDA PMID:20798316
- FBW2 (F-BOX WITH WD-40 2): acts upstream of or within, IMP PMID:20624295

Genes annotated directly: involved in, IBA (33):
PAB4, PUM11, PUM19, PUM4, PAB6, PUM3, PUM2, PUM5, PUM18, PAB1, PUM1, PUM10, PUM7, PAB3, PUM15, PUM22, PAB5, PAB8, PUM25, PUM16, PUM9, PUM21, PUM8, PUM13, PAB7,
PUM20, PUM17, PAB2, FIO1, PUM6, PUM12, AT5G64490, PUM14

Further genes annotated to more specific terms (174):
LSM1B, DCL3, HWS, HB-1, CP29, PK1, NAC052, AT5G48760, PrfB3, EMB2816, GCN2, AT5G63440, AT1G31500, AT1G07705, AT1G80780, AT5G18130, PXMT1, AT1G61470, AT5G47620, PGR3, EMB3126, AT1G77680, LSM6B, LSM2, RH20,
NRPD1A, AT4G13170, AT2G43320, AT5G20220, AT5G63080, AT5G12980, AT1G27820, RAP, DCL2, DRB4, SDE3, ECT3, ACS9, ILA, PTB3, PTB2, ECT4, AT5G62910, VIP2, AT2G18940, CSP41A, DCP5, RDR6, emb1473, LSM6A,
ZFN1, AT5G08650, RPL4, HOG1, ILP1, AT5G42950, AT2G45810, AGO2, NRPD1B, EIF3K, AT3G22270, AT3G20390, RDR2, DCL4, AT1G02080, AT2G45620, PUM24, AT1G74870, AT5G60170, AT4G30900, LSM3A, ESP3, AT1G06450, RACK1C_AT, PIR121,
AT3G15140, HEN1, AT1G15920, CSTF64, HSP101, AT3G03870, CSD2, SVR7, AT3G12640, UBA1A, SUO, AT2G24350, LSM3B, AT5G10960, AT3G61240, LARP1a, ECT8, ESP1, DCP5-L, CPSF100, AT3G24830, SAD1, CAF1b, AT3G45760, emb1644,
AT2G32070, SVP, CBP20, ATL5, AT3G58110, EMB3011, TIF3H1, AT2G25830, AT5G39900, AT3G49100, MRL1, PHYA, NRPD2A, HESO1, MPC, HCF107, HYL1, AT5G46580, PDE338, AT1G79090, VIP3, AT2G17975, ECT10, UPF3, AGO1,
RH8, LSM1A, S6K2, ECT1, MS5, SGS3, ECT2, DCP1, UBA2A, EMB25, DCL1, AT3G07810, CSTF77, AT3G07110, AT1G06710, AT3G44240, CRB, AT1G76630, RPL5B, AT3G45630, AT4G13530, RBP31, AT5G44330, ATCTH, AT1G27890,
AT4G02840, DCP2, RACK1B_AT, PTB1, DRT112, AGO5, AT3G46960, ABH1, ESP4, AT5G02160, CSD1, AT4G10080, GBF6, CAF1a, ECT5, AGO7, ATARCA, EIF3E, AT3G46610, AT3G07590, RTL1, AT4G14990, HDA6, FBP7

GO term: post-transcriptional regulation of gene expression
Any process that modulates the frequency, rate or extent of gene expression after the production of an RNA transcript.
Identifier: GO:0010608
Synonyms: posttranscriptional regulation of gene expression
Parent terms: is a regulation of gene expression
Child terms with annotated genes: regulation of translation (76); post-transcriptional gene silencing (49); regulation of RNA stability (71)
